Transcription factor: Elf4 (E74 like ETS transcription factor 4) (part 2 of 2)
Species: Mus musculus
Database: TFLink, small- and large-scale evidence

Targets, continued:
Arhgap23, Ing1, Tmem126a, Smim7, Kat6b, Fbxo5, Rraga, Lrrc56, Gm5431, Homer1, Emg1, Stab1, Tomm34, Wdr31, Trap1, Spryd3, Lmf2, Zfp322a, Ptbp3, Bcorl1, Utp18, Dusp5, St6galnac2, Pih1d1, Chmp7,
Sh3tc1, Tacc3, Pitpnc1, Arf4, Parp4, Ly96, Nfx1, Cep95, Iws1, Tyw2, Tsacc, Ern1, Esrra, Ccr5, Zfp91, Siglece, Stag1, Asxl1, Phactr4, Hip1, Ncbp2, Nup107, Apobec3, Cystm1, Mdh2,
Med27, Sec24a, Erlin2, Camk2b, Slc12a6, Arfip1, Stx16, Hspb9, Miga2, Anapc15, Wdsub1, Bcat2, Nop10, Hmbox1, Pwp2, Kxd1, Urm1, Ccdc146, Galns, C1galt1c1, Casp1, Tmem79, Rrp8, Ggct, Taok1,
Ap1g1, Slc25a20, Ccdc28a, Smchd1, Nsmaf, Sart1, Traf2, Tdrd7, Nol11, Lrrc51, Med18, Taf12, Scyl1, Gpr34, Hexim2, Helb, Poln, Gpbp1, Gm6034, Rnf169, Zfp759, Celf1, Tph2, Gorasp2, Nprl3,
Chn2, Edf1, Hk2, Clint1, Ropn1l, Dclre1a, Cab39, Casp9, Txndc17, Ctdspl2, H3c2, Gxylt1, Ppan, Lamtor3, Epc1, Mrpl22, Tmub1, Ssc5d, Plgrkt, Opa1, Sec61b, Ptrh2, Rbm34, Uap1l1, Zfyve28,
Eef1akmt2, Synj2bp, Fastkd1, Dnai4, Efhb, Tle4, Vma21, Antxr2, Ccdc88b, Sdad1, Eif2s3y, Rab8a, Usp53, Nostrin, Tfe3, Zfp846, N4bp2l2, Exosc9, Psmd9, Lemd2, Mettl23, Cpsf4, Dcbld2, Odad3, Elovl1,
Coro1b, Dync1i2, Zcrb1, Tarm1, Dad1, Hnrnpab, Tuba1c, Mycbp, Mtx2, Thbd, Ino80, Gbp9, Zfp984, Cyb561d2, Parn, Mef2c, Slc71a2, Il1rl2, Isca2, Ankrd16, Catspere2, Gdpgp1, Zfp367, Tox4, Pde4a,
Ptrhd1, Cdk4, Arhgap12, Gpatch4, Mtor, Tgif1, Tmem127, Tmem203, Mllt10, Bclaf3, Kti12, Poli, Hoxa10, Pmpcb, Wdcp, Eef1g, Vps50, Dpep2, Tmem185b, Tesmin, Gpatch1, Oas1b, Mepce, Fbxl6, Ift46,
Prkra, Hps1, Prpf4b, Dnhd1, Dcaf4, Avl9, Brd8, Capzb, Ano10, Pnp, Sp3, Mrps10, F8a, Med1, Zfp758, Rpl32, Ldb1, Nudt18, Fbxl8, Timm22, Wtap, Slc39a11, Trbv12-1, Naglu, Tmem11,
Ifitm3, Timeless, Nckap5l, Ndufb5, Micos10, Septin10, Nat8f1, Slc26a6, Ccdc30, Rexo4, Slc25a32, Kmt5c, Pign, Ubxn2b, Zfp729b, Tomm70a, Ccdc88c, Smap1, Prepl, Ndufs8, Manba, Hycc2, Zfp513, Nat2, Dmap1,
Tha1, Ly6e, Atf7ip, Cdk16, Ap1s1, Ddx21, Fbh1, Cabin1, Crnkl1, Eef1akmt4, Cdpf1, Rab28, Ift74, Med25, Snhg16, Msl3, Nrip1, Tagap, Eif5a, Ptpn11, Pmel, Dus1l, Gne, Gm10699, Kat2a,
Tbcd, Per1, Oas1c, Prkcsh, Slc7a1, Rabepk, Eml2, Coq8b, Nsmce1, Zfp384, Stpg2, Lrrc46, 2010109A12Rik, Mrpl49, Zfp942, Fancg, Ighmbp2, Soat1, Ndufa13, Adat1, Mtx3, Apc, Hectd1, Tbck, Acot13,
Phka2, Psmc1, Armh3, Rpl41, E2f8, Ptpn22, Sar1a, Cers6, Ext1, Slc5a6, Dnajb9, Pex12, Ttc21a, Patz1, Nmbr, Zfp617, Lrrc24, Aspm, Cdc45, Tbc1d20, Apba3, Aste1, Wdr12, Gin1, Slc9a4,
Zfp606, Ube2e3, H4c1, Zfp335, Rbm43, Ccz1, Klhdc8b, Ift20, Zfp609, Cdnf, Dgkz, Usp36, Atic, Btaf1, Ninj1, Cmc1, Uqcrh, Cstf1, Isy1, Zfp444, Mrpl39, Reep3, Hnrnph1, Lyrm9, Gpatch8,
Gm28047, Dmac2, Arl5b, Ndufa8, Setd1a, Dlgap5, Ifit2, Sec31a, Lrriq3, Tmem240, Ogfod2, Samd4, Cln3, Ubr4, AU041133, Bcl2l13, Ttc16, Blzf1, Pgk1, Zfp429, Ankhd1, Tamm41, Zfp946, Ints1, Sema4c,
Cdk14, Evl, Litaf, Ap4m1, Bcl7c, Cgas, Rb1cc1, Smarcd2, Slc35f5, Snx17, Sars1, Pin1, Uba7, Dedd, Gm20696, Srsf10, Fancb, Eif5, Tsr1, Slc22a5, Sorbs1, Umad1, Odf2, Rbm15, Lin52,
Llph, Ift70b, Pdcd2l, Il17ra, Tubgcp3, Nabp2, Ripk2, C2cd3, Atp6v1h, Srebf2, Ajuba, Vps26b, Uso1, Nrde2, Gins3, Xiap, Uvrag, Gm43302, Prkch, Trim34b, Fam216a, Mafb, Tomm22, Pfdn1, Trpt1,
Bin1, Epsti1, Zfp668, Tmem234, Tmem70, Tpst1, Pa2g4, Atg3, Psme1, Thap11, Arih2, U2af1, Pik3r6, Gm10382, Mettl28, Skap2, Ak3, Dennd4b, Chp1, 4930558K02Rik, Zfp764, Pot1a, Dync2h1, Ctsh, Cxcr3,
Aldh18a1, Bet1, Cep162, Alyref2, Blvra, Sertad1, Panx1, Wdr5, Pus7l, Tax1bp3, Cyren, Upf2, Atp1a3, Pik3cd, Zc2hc1a, Kif18b, Flot1, Smim17, Vrk1, Tinf2, Map3k1, Dpp3, Ormdl1, Ccdc174, Ucp2,
Bcl2l1, Gpr155, Hoxa4, Zfp236, Ccnb1, Senp7, Ndufb9, Tram1, Rusc2, Lrig1, Pi4k2a, Paxx, Ggact, Ufsp2, Hadhb, Rpl7l1, Gm16253, Gamt, Usp27x, Hdac5, Adhfe1, Mad2l1bp, Atf7, Nhlrc2, Stam,
Acaa2, Pi4ka, Rabac1, Nudt9, Rbsn, Neil1, Tcf12, Cox5b, Slc61a1, Atraid, Syncrip, Nol7, Iffo2, Zfp438, Pdrg1, Il16, Rpl17, Sec23b, Pdcd10, Ugt1a6a, Snapc4, Ap4e1, Pinlyp, Pnpla2, Knop1,
Rsph1, Psmf1, Cnpy3, Zkscan5, Ep300, Wdr83, Slfn3, Arg1, Cnst, Utp4, Ccdc25, Slc25a19, Txndc5, Calr3, Cnrip1, Pih1d2, Exosc3, Erh, Nck2, Casp8ap2, Naa12, Brca1, Cetn2, Sec23a, Prkdc,
Lztr1, Zfp281, Prrg2, Nedd8, Dlx4, Odr4, Hps5, Dag1, Fam227b, Atp5mk, H2ac4, Mocs1, Nop58, Pdcd6ip, Zfp696, Ccnk, Med29, Nufip1, H2az1, Spty2d1, Dis3, Pes1, Slc67a2, Hlx, Cuta,
Cdk2ap2, Tex30, Mlf2, Dph5, Iqgap1, Mfsd1, Ldah, Dnajc4, Uros, Setdb2, Bcl2l14, Atp6v1e1, Bicdl1, Zranb2, Taf11, Emc4, Gtf2f1, Wipi2, Pcsk4, Ankib1, Zfp944, Nedd1, Hspa13, Unc119, Phf12,
Slco3a1, Agl, Cwf19l2, Idua, Fntb, Derl3, Slc2a5, Rnf13, Pced1a, Ado, Rhbdd2, Pfkfb1, Chaf1b, Grpel2, Ncdn, Ankrd17, Pctp, Kars1, Rnft2, Ccng2, Cenpk, Qpctl, Gng2, Tsga10, Smg5,
Lcmt2, Tmco1, Zfp943, P3h3, Mrps22, Ccdc157, Pafah1b2, Ero1a, Otud4, Ints13, Rcl1, Pan3, Tor3a, Amer1, Zfp111, Pggt1b, Ccdc32, Mex3c, Vmac, Trmt1, Bloc1s1, Kdg4, Ttc39d, Akr1c13, Lpar5,
Nat14, Mapda, Srd5a1, Slc35a1, Gosr2, Srpra, Apex2, Bahd1, Pik3cg, Cox19, Ctnnbl1, Tmem248, Gfus, Iqcg, Gnas, Mvd, Zfp646, Zbtb35, Dgkg, Atp6v0c, Slc23a2, Shc1, Supt5, Txnrd1, Ppp1r13l,
Polr2g, Ankrd13c, Auh, Itgb1bp2, Exoc2, Timm17a, Pgd, E2f4, Ppp6c, Zfp58, Zfp213, Psmd11, Med17, Gtf3c1, Adcy7, Psen2, Eif2s1, Pard3, Mettl25, Cndp2, Zfp524, Mta2, Nkiras2, Stn1, Rbm10,
Fdft1, Xpo6, Fam234b, Mpv17, Nrbp1, Pgm2, Mapkap1, Aco2, Camta1, Chordc1, Rasgrf2, Mettl21a, Rnf113a1, Inpp5e, Atp2c1, Lrrc45, Rassf1, Ctdnep1, Sdhd, Atxn7l1, Zfp142, Ppm1b, Scrn3, Cdc34, Map2k2,
Asb8, Ssr3, Tdp2, Psmd10, Dcaf7, Ndufaf8, Hexa, Tango6, Unc13a, Zfp933, Cds2, Lca5l, Fam76a, Cyb5r3, Igsf6, Nudc, Osbpl8, Mrps33, Hnrnpu, Psmd5, Qsox1, Dut, Pwwp2b, St3gal4, Nxt2,
Cenpe, Myo9a, Ldha, Chchd1, Arhgef7, Rab12, Rapgef6, Wdr44, Mlx, Daxx, Eif3m, Mogs, Cep85, Gm29094, Myo1g, Vat1, Sap30l, Chmp3, Ddx42, Gm20458, Ccnt2, Itgb3bp, Zeb2, Lig4, Strn,
Rpl37a, Efl1, Etv1, Catip, Scp2, Inpp5b, Prr11, Gckr, Asb1, Ndufb7, Micu2, Zfp106, Nfs1, Tmem222, Tmem120a, Stxbp2, Tmem69, Fcgr2b, Zmynd12, Slx1b, Zbtb37, Mbtd1, Morf4l1, Naa20, Slfn1,
Chmp1b2, Dnajc5, Dennd2c, Zfp442, Brf2, Gins2, Flvcr1, Lrrc74b, Taf1c, Alkbh2, Spata6l, Ppcs, Rpl8, Cox6a1, Sacm1l, Mis12, Psmb8, Llgl1, Ehbp1, Pramel12, Elf2, Fam234a, Nprl2, Fancc, Ift52,
Mrpl1, Ift80, Asap1, Mrpl3, Atp8a1, Mims1, Zfp692, Pdia6, Rnf166, Tank, Pcyox1, Shb, Nudt2, Bcs1l, Gls, Hk3, Cisd3, Timm9, Mapk1ip1l, Mgat4b, Aloxe3, Cdk7, Ldaf1, Ndufb4, Rgs9bp,
Tspo, Espl1, Iba57, Trip11, Nop56, Rpl35a, Slc16a6, Dact3, Septin7, Mtmr14, Qng1, Gins4, Man1b1, D2hgdh, Ubox5, Gars1, Fadd, Lsp1, Hira, Rad1, Wdr53, Matcap1, Helq, Ier3, Cdan1,
Nucb1, Clcn2, Cog1, Eif4ebp1, Cggbp1, Uqcr10, Sugp2, Mc1r, Mief2, Ric8a, Atp6v0d1, Clcn7, 9930022D16Rik, Ppcdc, Plec, Amd1, Kat7, Zfp418, Fam53c, Styk1, Polr2l, Vps41, Atp6v1c1, Fcer1g, Plekhb2,
Zfp458, Unc13d, Acbd3, Mesd, Sgta, Trnau1ap, Med11, B3galt4, Klhdc3, Ganab, Nipa2, Ppid, Gnb2, Ncaph2, Csrp1, Zfat, Oasl2, Fdxr, Mob1b, Rad54l, Flad1, Fam32a, Zfp456, Blnk, Ggnbp1,
Snx16, Znrf3, Rcc2, Eif2d, Pde8b, Tprkb, Erp44, Hmgb1, Ubl7, Pxn, Tmem87a, Plekha1, Ccdc124, Rusf1, Armcx5, Arhgap26, Ddx56, Ddx27, Haus4, Ak2, Tut1, Miip, Fam98c, Cks1b, Map2k1,
Gid8, Trip4, Aasdh, Per2, Lrrc66, Ube2m, Sipa1l3, Drg2, Ddx55, Bloc1s4, Etaa1, Shmt1, Cd14, Derl1, Cemip2, Sec13, Med6, Tia1, Cxxc1, Tec, Txnip, Rev1, Rgl2, Atp9b, Dock2,
Lacc1, Tbcc, Hemk1, Clec4a1, Fbxw5, Tmem33, Neurl3, Dnaaf10, Ficd, Abcc10, Gm9903, Elf4, Nucks1, Lias, Kyat1, Mrpl51, Ska2, Gm10643, Gbf1, Disp1, Cox7c, Zbtb26, Cask, Rfx3, Lrrc8d,
Tmx4, Myo9b, Gm9958, Ppp2r1a, Lypla2, Pip4p1, Ly9, Nudt5, Prkag1, Ttc9c, Eif4e2, Rsph3b, Tmem101, Smim8, Dnajb12, Fbxw2, Inpp4a, Smn1, Cox6c, Sowahc, Rgs3, Synpo, Rpl19, Gale, Gm3604,
Nek6, Myo15b, Zhx1, Cfap77, Mlycd, Smarce1, Zmiz1, Arrdc3, Cdc42ep3, Trub2, Oser1, Tmem43, Itgb1, Msh6, Stard6, Taf1a, Ahi1, Nucleolin, Trak2, Mipol1, Nopchap1, Zbtb24, Galk2, Idh3a, Lmbr1,
Ttll5, Catsper2, Pcnp, Ttc1, Dcaf13, Ipo5, Stam2, Atg5, Ftl1, Slc66a2, Cmss1, Bub1b, Gtf2b, Lipe, Frat1, Arpc5, Gga1, Cyb5b, Prorsd1, Slc7a4, Fbxo8, Dynlt1, 4930523C07Rik, Pde8a, Dap3,
Rack1, Wdr81, Cfb, Chkb, Sec61a1, Selenop, Mier1, Mtmr4, Coro1c, Gpn2, Thrap3, Zik1, Impa1, H3-3a, Senp2, Acsf2, Sympk, Jag1, Atp5po, Osbpl7, Iars1, Borcs8, Celsr3, Diaph1, B230217C12Rik,
Pimreg, Csf3r, Ccndbp1, Dtnb, Cldn12, Pnrc2, Rbm12b2, Rell1, Rnf126, Nlrp1a, Fbxw11, Smim10l1, Hmg20b, Zfp593, Fibp, Psmc3ip, Il6, Hirip3, Fbxo38, Nod2, Hnrnpf, Epb41l1, Angel2, Exoc3, Golim4,
Pgap6, Rccd1, Cdkn2d, Zfyve1, Slx4, Oard1, Ripk1, Nasp, Dym, Slc35e1, Pdgfa, Nfyb, Egr3, Arhgap1, Cnbd2, Sos1, Soat2, Zmat5, Gpr65, Mapk8ip3, Luc7l, Rnf10, Efna1, Afg2a, Sesn3,
Dusp23, Hccs, Ndufa1, Cd300a, Mrgbp, Nme1, Fra10ac1, Atad1, Alyref, Ifi204, Rhobtb1, Lars1, Pno1, Mettl22, Fbxw17, Rer1, Lekr1, Cep164, Polr3gl, Ap5s1, Acox3, Tmx3, Ift38, Gpatch11, Zfp24,
Gna15, Dtx3, Spdl1, Pla1a, Fbxo24, Mdm4, Stx6, Sh3bp4, Faf1, Dnajc16, Fry, Cfap184, Aldh3a2, Ak9, Zfp141, Elp5, Mzt2, Romo1, Ctse, Tbl2, Selenbp1, Usp16, Fbxw10, Katnip, Trim25,
Dennd4c, Bccip, Prdm9, Ap4b1, Armc10, Agpat4, Hyi, Mrps30, Peak1, Ccdc59, Calhm6, Gna14, Cstb, Gdf9, Gm21974, Rabgef1, Gstp1, Rnd1, Urgcp, Pqbp1, Ssb, Sike1, Ulbp1, Man1c1, Zfp760,
Inhca, Snx33, Hrh1, Glrp1, Ndufs3, Spg7, Gadd45g, Rbm15b, Cant1, Ap3b1, Wfdc3, Surf2, Mipep, Washc1, Rfxank, Lcn2, Tab3, Prkab2, Chd8, Cep57, A730061H03Rik, Pidd1, Nmt2, Fancf, Dnm2,
Zyx, Bbs9, Nek11, Btrc, Nusap1, Fancd2, Galnt7, Lin54, Mtpap, Slc30a7, Tmod1, Xpo5, Epg5, Cebpz, Smg8, Emc6, Fam151b, Chmp1a, Ctif, Mrpl43, Bnip2, Cwc27, Gatd1, Vamp1, Lyar,
Slc35a4, Slc4a8, Ly6g6d, Riok3, Lyrm2, Lrp11, Vav2, Clec7a, Mrpl13, Tnip3, Smcr8, Nmnat1, Nmnat3, Fbxl18, Sgo2, Dhx38, Cyb561, Necap2, Anapc2, Cep290, Rgs12, Upf3a, Dph3, Poc5, Golga2,
Commd5, Cd2bp2, Commd8, Dctpp1, Snd1, Orc3, Ptpn6, Abcc4, Rpgrip1, Ccnl1, Prps1, Dclre1c, Mr1, Fxr2, Cdk11b, Mt1, Tbpl1, Iqcc, Lcorl, Trmt13, Srsf2, Vkorc1l1, Zfp658, Cd52, Rnf185,
Prr13, Trim21, Tiam1, Dhx58, Ski, Plcb2, Comtd1, Grk4, Eea1, Slc25a45, Mark3, Aak1, Gk, Mcrs1, Pla2g6, Coa5, Zscan29, Chchd5, Sugct, Champ1, Dcaf10, Trpm2, Arf5, Ptdss1, Nars2,
Tent2, Phf11, Rnf6, Dhrs13, Bcl2l12, Knl1, Acaa1a, Fgd3, Prkrip1, Mycbp2, Jtb, H2-K1, Nomo1, Cdc16, Dctn4, Ing4, Oga, Rps21, Extl2, Aamdc, Tpi1, Taf10, Parp10, Rps19bp1, Arid2,
Mitf, Rsl1d1, Acly, Taf7, Rasa1, Sertad2, Anxa1, Uqcrq, Gnai3, Eftud2, Ppp1r18, Stt3b, Cebpd, Gm20708, Ctla2b, Gtf3a, Alg11, Trim35, Slc39a6, Tmem209, Mccc1, Rad51ap1, Ankrd24, Tcp11l2, Rac2,
Tm2d1, Fbxl17, Plekhj1, Ptges3l, Sumo1, Golt1b, Tmem176b, Aff1, Ssc4d, Atxn7l3b, Gen1, Ift88, Fcgrt, Ddx20, Zfp830, Calm3, Tmem115, Ecd, Blvrb, Polr3e, Ccl24, Mfsd11, Selenom, Trappc14, Tars1,
Clcn4, Mbd4, Harbi1, Scaf4, Hibch, Hdgfl2, Rps27l, Slc38a6, Cfap97, Lin37, Aatf, Psmd12, Zfp622, Zfp493, Pacrg, Ecpas, Rpe, Mafg, Zfp809, Mpv17l, Foxa3, G3bp2, Plat, Psmg3, Fubp1,
Mars1, Fth1, Serbp1, Cenpu, Mknk1, Orc4, Ttc14, Slc75a1, Eif3h, Gmppa, Stip1, Arhgap4, Cpt2, Asxl2, Rpl22l1, Fbxw4, Atg101, Dyrk1b, Pdcd4, Parp16, Lat2, Zfp326, Haus8, Dffb, Nudt3,
Odad1, Mospd1, Kif3b, Tbc1d2, Drc3, Ahcyl2, Ostf1, Nrbf2, Tmem216, Xrcc1, Ostm1, Ergic3, Cep20, Pik3r4, Dbil5, Tbc1d8b, Ndufa10, Atf2, Med26, Brip1, Flcn, Rhot2, Tle1, Sh3bp2, Smim26,
Dbr1, Ska3, Pias1, Igsf8, Snx3, Vps53, Ndel1, Mab21l1, Flywch1, Spink10, Faf2, Ltv1, Kif15, Ippk, Mcm6, Get3, Fam219a, Coro1a, Marf1, Guk1, Gm14548, Cep55, Blm, Pdss1, Mrpl19,
Iffo1, Ampd3, Rfwd3, Myo18a, Rpgr, Nfatc3, Mrps23, Ppp1r21, Fhad1, Mapk6, Jun, Ubap2l, Arhgap11a, Renbp, Zfp948, Smc5, Pf4, Pacrgl, Fastkd5, Fer, Tnfaip2, Rabgap1l, Nsun2, Inpp5d, Vgll4,
Aco1, Rps27a, Sp100, Paxip1, Mpc2, Grn, Ppil2, Cmip, Frmd4b, Pfkfb3, Evi2b, St6galnac4, Golph3l, Clasp1, Foxn2, Srp19, Limd2, Preb, Ivns1abp, Slc22a15, Zfp708, Cep112, Carf, Tcp1, Purb,
Wbp11, Wdr35, Pnp2, Mbtps2, Akap7, Dnlz, Serp1, Ddx50, Cyb5rl, Gcc2, Rpl24, Cep70, Cd99l2, Ruvbl1, Rps2, Cyp46a1, Liat1, Dpy19l4, Atg4a, Tbc1d9b, Cdc14a, Eif4a2, Mthfr, Kpna4, Pgam1,
Ribc1, Hadha, Mrpl33, Ncf2, Sgk1, Myadm, Adprm, Prodh, Gpr160, Axin1, Hsbp1, Zc3h12d, Lhfpl7, Mon2, Pafah2, Pdp2, Dok2, Glmp, Plxnb3, Prdx5, Zkscan6, Oit3, Abcf3, Rabif, Tigd5,
Rtraf, Eed, H2ac18, Ndufs2, Rps18, Topors, Scml4, Iqch, Pcf11, Ints7, Emc2, Nbr1, Set, Reep6, Clk4, Coa8, Tfg, Faim, Cenpf, Ercc3, Wdr4, Txnl4b, Ndufv3, Gm3625, Ptpn1,
Pfkfb4, Vamp2, H2ac6, Eef1e1, Ppp1r10, Rpl5, Ogdh, Smim12, Large2, Map6, Wdr77, Mindy2, Tmem100, Cpeb3, Grap, Ppfia3, Srm, Cyp4f16, Bnip1, Dsn1, Tmem154, Tmem219, Srl, Kmt2b, Pld3,
Tasp1, Wrap73, Miga1, Tnfrsf1b, Itsn1, Anxa4, Mars2, Rpl27a, Vcf1, Snx29, Dnai2, Bglap, Mcu, Arl14ep, Dcp1a, Rassf7, Gcdh, Tln1, Ssrp1, Picalm, AB124611, Ect2, Slc25a40, Slc49a4, Cpsf7,
Mis18bp1, Rasl11a, Vim, Traip, Klhl15, Rrp7a, Hdhd2, Ddhd1, Fndc3a, Anks3, Arhgap31, Tmem230, Rps8, Wwp1, Qtgal, Fbxl21, Tmem71, Sf3a1, Ercc1, Dtwd1, B3galt6, Mpst, Ssr4, Fis1, Rpl31,
Tmub2, Sec23ip, Fgr, D8Ertd738e, Ubl4a, Rhoq, Sptbn1, Adam33, Prmt7, Eif4a1, Ogg1, Meis1, Ulk4, Ccnl2, Atxn7l3, Stt3a, Cirsr, Plekha7, Eef1akmt1, Kdm5c, Morn5, Rpl26, Rps7, Mms22l, Sf3b3,
Isoc2a, Atp6v1d, Crebl2, Ercc4, Copb1, Snx7, Cd37, Csnk1g3, Rgs9, Prpf18, Lyrm4, Pms2, Tmem60, Tprg1l, Retreg3, Selplg, Cbarp, Zbtb45, Ak6, Uqcc4, Rab14, Prkn, Spa17, Med15, Zfp607b,
Nfkbib, Shpk, Ndc80, Ppp6r3, Max, Adipor2, Lyset, Lsm5, H2-DMb2, Elmo1, Lonp2, Babam2, Uaca, Ipo13, Hinfp, Tnfsfm13, Rsph3a, Bin2, Wdr76, Bcl3, Mtrf1l, Copz1, Snrpc, Hdhd5, Cnot10,
Sp2, Surf6, Psen1, Mad1l1, Tomm40, Crocc, Prex1, Trappc11, Clic1, Mettl9, Zdhhc3, Copa, Zfp148, Nipsnap3b, Uqcrc1, Efcab7, Cdca8, Os9, Arhgap18, Uba6, Ogt, Myl6b, Eif2a, Nsun4, Card6,
Sec24d, Ptk2, Creld2, Dusp6, Myog, Hpgds, Zfp598, Arpc5l, Fkbp1a, Sephs1, Chchd4, AI987944, Fem1b, Togaram1, Kptn, Gramd1a, H13, Oxsm, Acer3, Tcf25, Adam17, Elovl5, Nfkbil1, Nop2, Pip4k2b,
Dlec1, Serinc1, Rc3h1, Rtca, Mydgf, Casp6, Git2, Cd200r1, Slc28a2, Morf4l2, Abhd13, Sec11a, Rsrc1, Sptlc1, Vma22, Nosip, Hras, Atad2, Naip5, Zfp69, Borcs5, Psmd13, Prmt6, Rab7, Tedc2,
Tnfrsf12a, Zfp810, Ubxn1, Vdac2, St6galnac6, Apobr, Zfp747, Zcchc9, Mvb12a, Sap30bp, Tssc4, Fbxo7, Invs, Obi1, Cyb5d2, Kdm4d, Ripk3, Niban3, Slc7a7, Zfp748, Cops2, Adam10, Gnl1, Ccm2, Gpatch2l,
Eme1, Gpr146, Hsp90aa1, Tigar, Ehbp1l1, Gtf2h1, Pitpnm1, Tpd52, Rbks, Mon1b, Eif3l, Atf4, Usp24, Fam185a, Clasrp, Ccdc97, Prkab1, Kdm1b, Ccni, Zfp472, Prkacb, Micall2, Ccdc14, Midn, Mmp9,
Btbd10, Rpl12, Ano7, Tedc1, Mrps26, Hint1, Zbtb43, Rnf34, Man2c1, Lrrk1, Oxnad1, Mrpl30, Txn1, Slamf1, Ifngr2, Ank2, Ppih, Usf3, Cdkal1, Rps13, Gpkow, Zc3h13, Dhx9, Slc38a1, Thap1,
Gins1, Gbp5, Sdhb, Mrpl18, Atpsckmt, Pnkd, Bap1, Sec22c, Cd274, Ift70a1, Dnaaf4, Rara, Cfap410, Maml1, Ccdc15, Tprn, Cfdp1, Kifc1, Chid1, Sel1l, Nwd1, Sugp1, Pigu, Tma16, Rbpj,
Hpn, Zfp595, Nlrc4, Xntrpc, Llgl2, Vps9d1, Usp32, Crebrf, Oas2, Pot1b, Echdc1, Mindy4, Dctd, Vasp, Klhl25, Trpc4ap, Cd300e, Ece2, Saxo2, Tpk1, Clptm1l, Med10, Pigv, Pole4, Hacd2,
Maco1, Zfp623, Pigt, Arl6ip1, Abce1, Slc25a29, Asb3, Zfp738, Acyp1, Amn1, Rnf213, Cdca5, Zdhhc4, Tceanc2, Rbm19, Noc4l, Tnrc6c, Dcp1b, Fance, Dtl, Ctnna3, Trem3, Fastkd3, Lsm10, Rad17,
Zmpste24, Mblac1, Mcrip1, Polr3b, Gar1, Nfkb1, Scrt2, Ppp1r12c, Atp7b, Ube2l3, Evi2a, Pnpt1, Mlxip, Mxd1, Taf1, Eogt, Tns4, Kctd21, Nr4a3, Ccdc71, Isca1, Gm26920, Sf3a2, Tollip, Tst,
Commd6, Rnmt, Nemp1, Lmbrd1, Ddx3y, Zfpm1, Atp13a1, Cluh, Ppp2r5b, Qtrt2, Psd4, Dhdds, Trmt10b, Eloa, Rbm45, Akirin1, Arl11, Bloc1s2, Dusp10, Brme1, Scnm1, Lysmd1, Pus1, Cep63, H2ac11,
Htatip2, Itpripl2, Lap3, Kif5b, Bivm, Wars2, Neil2, Wdr90, Stpg1, Dhx40, Kdm2b, Arhgap25, Tbc1d25, Tmem177, Gm27029, Arl6, Fcna, Vps13a, Slc37a3, Sh3rf1, Cst7, Copg1, Ppt1, Nfe2l1, Spidr,
Ttll1, Sart3, Mtpn, Itprid2, Ypel5, Usp4, Zfp383, Slc35h1, Brat1, Zscan20, Prkx, Hsd17b7, Rbm4, 1810024B03Rik, Msl3l2, Slc72a1, Banf1, Ube2e1, A330017A19Rik, Hspa1a, Rad52, Ppm1a, Cish, Phkg2, Zscan12,
Hsd17b11, Cenatac, Ndufv1, Sbno2, Rfk, Nub1, Jmjd7, Ctss, Ubp1, Utp20, Spata2, Depdc1b, Cmtr2, Elmo2, Rbak, Top3a, Inpp1, Gps2, Pde12, Gpsm3, Zfp87, Fam53b, Denr, Zbtb40, Cdkn2aip,
Lrrfip1, Samd14, Slc25a13, Hacd3, Eloc, Kmt5a, Dnajb1, H2aj, Tmem164, Zfp958, Atp5f1d, Zfp518a, Hgh1, Hmgb2, Yipf1, Ngdn, Was, Mrps31, Hmgxb3, Synj1, Mxd4, Cep152, Trp53rka, Nfya, 4933427D14Rik,
Mat2b, Zc3h11a, Dhx37, Zfp963, Hars1, Cdk2, Washc3, Dennd10, Luc7l2, Prss50, Txnl1, Msrb1, Mcph1, Mrpl41, Pofut2, Hsd3b7, Usp48, Ago3, Trim28, Phf11b, Caprin2, Rcor1, Snrpd3, Cryzl1, Zbtb49,
Bscl2, Tmem42, Bclaf1, Mrps14, Dlx5, Zkscan4, Kdsr, Sephs2, Rrm2b, Man2b2, Plk4, Fig4, Dnajc1, Actr3, Cep295, Rpap1, Rsph9, Maf, Ubr7, Brms1l, Slc39a14, Dlst, Sirpa, Oxr1, Tmem223,
Zfyve27, Atp5mg, Trim65, Usp46, Rab18, Cdkn3, Abca1, Rplp2, Mvk, Tespa1, Mtmr3, Mrpl15, Mon1a, Hdac1, Nsa2, Bola2, Srrt, Dhps, Vti1a, Appbp2, Mterf1b, Shisa5, H2bc4, Yme1l1, Abcb9,
Sypl1, Tusc3, Canx, Pet100, Ccdc73, Ube2q1, Dpagt1, Megf8, Rnf26, Ier2, Cttnbp2nl, Ahsa1, Il18rap, Cox10, Plin3, Ube2f, Nfkbid, Hif1an, Ift56, Slc25a51, Asf1b, Nrp1, Mrpl53, Hscb, Tecpr1,
Acin1, Wdr73, Uck1, Cdr2, Elob, Cox7a1, Bpnt2, Vrk3, Abl2, Ddx54, Cetn4, Hdac10, H2-DMb1, Mre11a, Snx12, Phlpp1, Efr3a, Fem1c, Bbs10, Wdr83os, Neu1, Rtn4, Vmn1r4, Nif3l1, Rab11a,
Xpa, Zfp874a, Sde2, Zfp28, Txndc12, Dynlt2b, Commd4, Prr14, Arl16, Dcaf17, Pdpk1, Lipn, Mrpl50, Gm5141, Zfp300, Rfesd, Oma1, Umps, Rusc1, Abcb10, Eif4e3, Gm20661, Endov, Tzmp1, Slc25a5,
Pitpna, Rars2, Ampd2, Nelfe, Nfatc2ip, Lca5, Bmp8a, Prpf38b, Vps8, Phf23, Mastl, Ube2i, Stau1, Tsnax, Smg9, Aig1, Taf5, Rps6ka3, Pisd, Ralgapa2, Taz, Tsc22d4, Sirt4, Sp1, Batf2,
Zfp691, Mmd, Fuz, Bag5, Rps6ka1, Zfp808, Cherp, Lrrc61, Gm29609, Ptpn18, Rpl37, Sra1, Snrpb, H2-T22, Kif23, Nisch, Atp10d, Cox15, Adpgk, Atr, Hbs1l, Cybc1, Phrf1, Axdnd1, Scfd2,
Tnfsf13b, Eif4ebp2, Acad10, Stil, Mthfd1, Fbxw7, Tnfrsf1a, Nol6, Dpm2, Ing2, Zfp263, Pax6, Sirt7, Rab5a, Xpr1, Calcrl, Crem, Mecp2, Syf2, Osgin1, Cdc6, Abhd18, Pfn1, Ang, Pcbp2,
Bag6, Clpp, Arfrp1, Rnf24, Sec61g, Zfp182, Gtf3c4, Gbp8, Mrtfa, Tcf4, Pcm1, Pcyt1a, Tnip2, Clpx, Plek, Tbxas1, Fbxo32, Cd180, Plekhm2, Cpne2, B3gat3, Pnpla7, Mau2, Rab35, Ift57,
Septin9, Cdc42, Trappc1, Zfp40, Zfp566, Pik3ap1, Ralgapb, Praf2, Ogfrl1, Zwilch, Zfp688, Nr1h2, Polr2a, Trmt44, Apeh, Csnk1g2, Slc36a4, St13, Birc6, Ankrd13a, Plekhf2, Zcchc2, Ncbp1, Adar, Spata17,
Trappc2b, Ccdc167, Ptger4, Cep128, Stk4, Zfp110, Prss43, Numb, Aimp1, Dazap2, Ctnnd1, Ccnc, Tnfrsf9, Acp2, Dr1, Elavl1, Esd, Zfp715, Nthl1, Tssk6, Prkci, Myl12a, Ncoa4, Pabpc1, Sntb2,
Ipo7, Naa38, Btbd19, Mrps21, Ca5a, Cct5, Cfl1, Psme2, Tcta, Xkr8, Mageb3, Wdr24, Pole3, Hmgn3, Nlrp1b, Abhd11, Nudcd3, Hopx, Mark2, Cdk10, Tmem179b, Slc26a2, Polrmt, Zcwpw1, Cnot11,
Ppat, Slc67a1, Cul4b, Icam1, Samm50, Hint2, Ube3c, Trim46, Zfas1, Amacr, Anapc7, Trim30d, Ppil3, Med7, Ublcp1, Papolg, Rbpms, Bcl2a1b, Ciz1, Rpf1, Ttc41, Abraxas2, Uba1, Cog4, Eif3c,
Fryl, Pi16, Ubl5, Sf3b2, Meaf6, Tor1aip2, Mindy3, Arpc4, Tmem186, Keap1, Eif3k, Prss36, Nkapd1, Oas1g, Slc2a9, Ndufaf1, Relb, Zscan26, Nfkb2, Gm44503, Mrps12, Mospd3, Tbce, Rtf2, Polr2f,
AA474408, Hepacam2, Enpp1, Zfp935, Gapdh, Ddx46, 1700064H15Rik, Prkd2, Zfp764l1, Milr1, Tbrg4, Susd1, Swsap1, Map3k7, Dapp1, Wdr5b, Psma7, Acad9, Pdlim2, Ranbp2, Arfgap3, Snx1, Gpr107, Aimp2, Dhx33,
Zfp267, Cep120, Parp11, Apobec1, Hacl1, Tbkbp1, Rpl14, Cnot4, Cox18, Zbtb34, Dnaaf19, Ncapd2, Mfap1a, Sh3glb1, Plpp6, Bloc1s5, Pdcd2, Borcs6, Get1, Gfm2, Zfp937, Pld2, Selenoo, Ist1, Plpbp,
Nxf1, Trim26, Cdc123, Tpra1, Gmeb2, Tmem109, Slc35d2, Itpa, Rps6, Mboat7, Strn3, Mettl4, Tfeb, Tiparp, G6pc3, Pecam1, Gtf3c5, Kbtbd6, Cript, Kbtbd8, Ganc, Ttc21b, Chmp2a, Cpeb2, Scaf8,
Polr2k, Thoc1, Snip1, Mtus1, Ipo8, Rmnd5a, Ssh3, Fbxl12, Abca9, Zfp652, Cstf3, Slx9, Zbtb6, Kcne3, Terf2ip, Rxrb, Glrx5, Yjefn3, Ccl4, Pear1, Phf10, Arhgap27, H2bc14, Prpf6, Sppl2a,
Etf1, Ykt6, Thap7, Azi2, Parp2, Pkp3, Rbmx, Wdr45b, Gtpbp4, Cd300ld3, Naa40, Zkscan1, Nhej1, Rpia, Nfia, Rab6a, Slc25a16, Mad2l1, Rubcn, St3gal3, Fchsd2, Dera, Krcc1, Shld1, Hmgcr,
Eif5a2, Ubxn4, Gnpda2, Uba2, Nradd, G6pdx, Nrros, Tm9sf1, Wdr46, Mnat1, Hnrnpul1, Cebpzos, Nup54, Hyou1, Kifbp, LTO1, Fdxacb1, Stard3, Pum3, Clcn6, Sgo1, Rpl7, Calcoco1, Mideas, Nfyc,
Vcpip1, Sars2, Gask1b, H2ac22, Araf, Prorp, Cd84, Polm, Scn2b, Slc19a2, Cars1, Arhgap39, Ppil6, Letm1, E030030I06Rik, Tigd2, Slc38a9, Crlf3, Bmf, Sfpq, Suds3, Pdia4, Zfp35, Gpx1, Pnrc1,
Ugp2, D3Ertd751e, Tmem229b, Snrnp48, Pmm2, Mtfr1l, Ivd, Sec14l2, Tbc1d32, Limk1, Brox, Naa10, Mterf3, Ugdh, Zcchc8, Ccp110, Dnali1, Arl13b, Med16, Slc25a30, Gm26965, Nat9, Fn3krp, Uvssa, Gprasp1,
Szt2, Cnih4, Srebf1, Zkscan3, Pierce2, Dbnl, Sarnp, Tex2, Akna, Fbf1, Cnot12, Pet117, Qrich1, Pfdn5, Eefsec, Pate2, Arid4a, Zfp446, Rtel1, Ndufb3, Lsm6, Trim30b, Iqck, Rab21, Enkd1,
Donson, Ogfr, Commd10, Scand1, Arb2a, Chrac1, Ikbkb, Coq2, Pml, Camk1d, Ccl5, Gm20403, Prpf19, Rps3, Aim2, Mitd1, Mmut, Cep170, Gemin8, Fahd2a, Mplkip, Ica1, Rpl10, Srek1ip1, Ric8b,
Pgs1, Gadd45b, Mob1a, Snx11, Tmem208, Wwp2, Rplp1, Lgals9, Tnfaip1, Phospho2, Msantd2, Htra1, Aldh6a1, Rbm42, Slc52a2, Dap, Las1l, Pgap2, Mrto4, Slx4ip, 2700049A03Rik, Akirin2, Eng, 2610021A01Rik, Thoc3,
Herc6, Zfp954, Mul1, Fam120b, Cr1l, Yy2, Cfap36, Idi1, Sepsecs, Cstf2t, Spr, Mettl6, Ciao3, Il7r, Gpc5, Pkn1, Gak, Nufip2, Nup58, Gmfg, Tbc1d10a, Ubald1, Cerkl, Etfdh, Traf7,
Smarcd1, Hikeshi, Rnf5, Furin, Psma6, Tbc1d10b, Ms4a6d, Rprd2, Ddit3, Khdrbs1, Chchd3, Lpp, Ahcyl1, Gpalpp1, Myl6, Rpn2, Psme3ip1, Gtf2h3, Ap1g2, Zc3h18, P2ry14, Zgrf1, Sharpin, Bank1, Eri1,
Ostc, Snx10, Ahctf1, Vps26a, Nt5dc3, Melk, Actn3, Gpr84, Fuca2, Nol9, Kdm5a, Ap3d1, Ghdc, Pabir1, Aup1, Rfx1, Rrp36, Psmg1, Ccdc171, Gtf2a2, Tmem19, Fkbp2, Ercc5, Numbl, Xdh,
Mcm7, Amz2, Psph, Ppp1cc, Asic3, Ebpl, Coxfa4, Gpank1, Zwint, Smim20, Polr3d, Iqank1, Dhx8, Mien1, Gm28557, Sipa1l1, Atp1a2, Tada2b, Mmachc, Dnase1l1, Polr1e, Rab13, Ctsd, Pygb, Rala,
Ppp1r7, Zfp994, Eif3a, Kcnk6, Sdf4, Cep97, Vps18, Glcci1, Rbm5, Pde4b, Akr1b10, Tcea2, Cab39l, Otub1, Hhex, Psmb6, Sprtn, Calm1, Usp38, Ccl12, Cst3, Cd33, Gm20449, Cct2, Khdc4,
Sf3a3, Phtf2, Cmas, Zfp932, Gm20521, Tbc1d23, Samd9l, P2ry10b, Gtse1, Men1, Cotl1, Lrrc28, Mroh1, Tmem170b, Ttc33, Gm26938, Sla, Prr3, R3hcc1l, Armc9, Ccdc150, Dynlt4, Pank2, Itprip, Ppm1l,
Alad, Tent5a, Cltc, Zfp866, Med24, Galt, Dnaja1, Upf1, Usp19, Eny2, Exosc8, Zup1, Spaca6, Lig3, Carnmt1, Mtnap1, Nars1, Tmx1, Tram2, Ercc6l2, Pold4, Glud1, Nnt, Klf9, Rapgef2,
Tagln2, Atf5, Cdk1, Mafk, Kat5, Tefm, Slc22a21, Cyrib, Zfp143, Gmcl1, Fam168a, Coq4, Fam98a, Chpf2, Tmem260, Use1, Galnt10, Mrps18b, Sergef, Ctc1, Snx14, Srsf7, Itgav, Nbeal2, Trim80,
Zswim1, Slc16a13, Zpr1, Dnajb4, Lcmt1, Lrrc57, Ankrd27, Wasf2, E2f3, Polk, Mrpl44, Rangap1, Pop5, Tmcc3, Tada3, Cgrrf1, Agpat3, Wdtc1, 2810021J22Rik
